Ambrosia artemisiifolia: curated Gene Ontology annotations
Source: UniProt-GOA
Evidence codes: IDA direct assay

cysteine-type endopeptidase activity (molecular function, GO:0004197)
- V5LU01 (Cysteine protease Amb a 11.0101): enables, IDA PMID:25865353; enables, IDA PMID:27129273

protein homodimerization activity (molecular function, GO:0042803)
- V5LU01: enables, IDA PMID:27129273
